Organism: Homo sapiens
Source: Harmonizome dataset CTD Gene-Disease Associations
Set type: disease
Association: gene-disease associations by manual literature curation
Measurement: association by literature curation

Genes (602):
CD3E, HCLS1, PADI4, MAB21L2, CD244, NCF2, IFNG, NCF1, BAIAP2L1, SLC11A1, ACAN, IL6, PRKCQ, HAPLN1, PTPN2, LCN2, MMEL1, MIF, CCL8, PXK, HOXD11, BLK, IL10, REL, PLD4,
SOD2, CALD1, PLB1, HOXD10, HOXD13, ANXA3, RUNX1, RASGRP1, CDK6, IRAK1, CTLA4, POU3F1, TMPO, GIN1, CLEC12A, PLEK, IRF8, CYBB, IRF5, SLC25A12, TLE3, PTPRC, CCL21, CD5, CD2,
RBPJ, DDX6, CD83, TNFRSF14, MMP2, AHR, FCGR2A, PON1, ADIPOQ, DNASE1L3, CD40, TXNDC5, GRK6, TNF, TYK2, RAB8A, CCR6, GRK2, TRAF1, IL18, MPO, MGARP, RGMB, PTGS2, KIF5A,
BDKRB2, CD28, NFKBIL1, GC, LHX2, CXCL2, CXCL6, IKZF3, IL1B, IL6ST, FKBP5, STAT1, STAT4, BGN, ENO1, PTK2, IL6R, CRP, HLA-DRB1, B3GNT2, TNFRSF11B, IL2RB, ST6GALNAC5, RCAN1, IL2RA,
CTSD, AFF3, PRDM1, ANKRD55, TFPI2, SLC22A4, SPRED2, HLA-DPB1, HLA-DQA2, CIITA, PTPN22, ARID5B, AGER, RAP2A, TRAF6, IL1RN, TAGAP, GATA3, CSF2, ALOX5, NFKBIE, TNFAIP3, CAT, VEGFA, SELL,
IL4, ICAM1, NOS2, BAK1, HPGD, IL1A, RELA, CCL2, BAX, ALB, IL2, TGFB1, TIMP1, STAT3, CCL3, BCL2, DDIT3, FAS, PTGS1, NFE2L2, CXCL8, SLC22A7, HSPA1A, IL5, VCAM1,
CASP3, FASLG, TP53, CASP8, IL12B, BIRC3, BIRC5, ABCB1, DUSP1, TNFSF10, CDKN1B, CASP9, CXCL10, MYC, CDKN1A, SOD1, MMP9, GSK3B, COL3A1, TXNRD1, S100A9, NFKB1, HMOX1, NGF, CHUK,
MAPK8, TNFRSF10B, CTNNB1, AKT1, NFKBIA, EDNRB, PCNA, GCLC, XIAP, MAPK14, HIF1A, NOS3, EGFR, FOS, IL12A, SLCO2A1, UGT2B7, CDH1, HGF, GSTP1, EDN1, CCL5, CCNB1, UGT1A10, PPARG,
IGF1, FOXO1, CCND1, TIMP2, EGF, UGT1A8, CXCL1, RELB, TLR2, TLR4, PECAM1, CLU, CASP1, APP, MUCL1, IL13, ATF6, PPP1CB, SLC22A9, MCL1, TNFSF9, SLC22A8, EGR1, BCL2L1, GPX3,
SLC22A6, ODC1, BCL3, GRN, MAPK1, CYP2C9, CX3CL1, F3, GPX1, NQO1, MCM5, XBP1, HSPA5, HSPB1, ATF4, RB1, PLA2G4A, PARP1, S100A8, CD44, MTHFD2, GSTM1, EPO, HSD11B2, CYCS,
CCNA2, PLAT, GDF15, MMP3, KLF4, SPP1, NPPB, NOX4, FGF2, TXN, CFLAR, RRM2, CEBPB, ABCC4, REN, UGT1A1, NR3C1, PPP1R15A, AKT2, SLC16A1, BRCA1, IGFBP3, TAFA5, CCL4, ABCG2,
MAOA, BACE1, CDK1, COL1A1, TNFRSF1A, MMP13, CXCR4, CYP3A4, PSAT1, SELP, PPARD, CCNE1, IGFBP1, SLC22A2, CCL20, BID, HSPA8, CCN2, FADD, C3, CAV1, CD14, GSTA2, TNFSF14, TNFRSF10A,
H2AX, BAD, UGT1A3, GPX2, BBC3, JUN, THBS1, ADM, VIM, XDH, AIFM1, ADAMTS4, CYP1A1, LIF, ATF3, GADD45A, SCD, TFRC, LBP, MAPK3, BIRC2, SLC7A11, PLAU, LTA, TXNIP,
TBX21, SMC4, EIF2AK3, EIF2S1, CYP1B1, CYP2E1, CCL11, DNAJB6, ABCC1, KDR, TGFB2, HSPA1B, F2R, SLC22A11, PLK4, CAPG, UCP1, MMP7, NFKBIB, KLF5, PPARA, AGT, CAPN2, TUBA1A, GSTT1,
IKBKB, PCK1, DHFR, ACTA2, SLC3A2, LEP, MAP2K1, IL17A, LDHB, PLAUR, MKI67, RAB1A, TGFBR1, MMP1, SERPINE1, ERN1, DUSP10, CD36, UGT1A6, PDCD4, CPT1A, LTF, MYD88, LTBR, TOP2A,
GCLM, CALR, CXCL9, NR2F2, APOE, FZD4, TYROBP, CDK2, UCP2, CASP6, RORC, TIMP3, RAD51, FN1, NPPA, SERPINB2, UNG, CCPG1, ANXA2, HSF1, CXCL12, VASP, ADIPOR2, CYBA, IL15,
HDAC1, CCNG1, FCER1G, CDC6, IRS1, ITGAM, STAT5B, ATF1, CCND3, CDK4, MSMO1, TYMP, HSPD1, SIRT1, SLC22A1, SHMT1, LHB, CBR1, LAMC1, PRKACB, NUDT21, DNAJB1, INHBA, HSP90B1, EIF2A,
WEE1, DES, BCL2L2, CYP2S1, ASS1, CTSL, MAPK9, RAD50, NGFR, ERBB2, TAT, CASP7, ITGA4, GRB10, CTSB, CCL7, SP1, DUSP5, SLC20A1, PDGFA, SPARC, ID2, ICAM3, THBD, JUND,
IL1R2, BPI, CYP2C19, RPS6, CALB1, SNAI2, PGF, SAT1, PMAIP1, SERPINB1, GJA1, EEF1A1, PER2, CES3, IGF1R, CSF1, TGFBR2, BDKRB1, CSTA, ATP2A2, ARG1, AKR1C3, TNFSF11, ALDH1B1, SFTPB,
ALOX15, ALDH3A1, TEX261, PTGES, IL3, TEK, IL23A, COL1A2, BDNF, DNAJA1, TLR1, OAS1, CDKN2B, CP, CD86, PPARGC1A, VLDLR, CXCL5, KNG1, STAR, JAK2, MDM2, HLA-G, ARHGAP45, IGFBP2,
DIABLO, TYMS, IKBKG, SPTAN1, CCR3, DAXX, RHOQ, NPR1, UBE2B, NOS1, NR4A1, HNF4A, RAB24, HCK, LRRFIP1, NFE2L1, PPAT, HMGB2, GSN, GSTA1, DNMT1, PLIN2, BCL2A1, RXRA, SDC2,
CDKN2D, TCF7L2, ANXA1, MTOR, ABCA1, UGT1A9, RHOU, SDS, DNAJB9, TGIF1, LGALS1, UBE2C, NET1, ETS1, MCM6, CALCA, SRC, ALOX5AP, GGT1, MAP3K7, GLIPR1, EIF4EBP1, POLD3, MAP1LC3B, HSP90AB1,
ISG15, NDRG1, PHLDA1, IRAK2, SMPD1, PLA1A, SELE, EIF5, EIF1AX, SP4, MMP14, ITGB2, PRLR, AGR2, SNCA, CASP4, NFKB2, AZIN1, CCR5, EREG, RAD17, CXCL3, JUNB, AKR1C2, RAMP2,
EIF4G1, BMP4, CYP11A1, KRAS, NME1, PSMD12, EIF4A2, GSTM3, HMGCS1, G6PD, APC, IRF1, TXNRD2, ACTB, ADORA3, IRF9, EPOR, ADAMTS1, IFNB1, IGFBP5, LOX, PRTN3, PRNP, CSRP3, CD68,
ALDOC, FMO2

Gene list: Arthritis, Rheumatoid
Link: http://ctdbase.org/detail.go?type=disease&acc=MESH:D001172
